# respiratory chain complex III

Organism: Homo sapiens
Source: Harmonizome dataset GO Cellular Component Annotations 2023
Set type: cellular component
Association: gene-cellular component associations from curated gene annotations
Measurement: association by literature curation

A protein complex that transfers electrons from ubiquinol to cytochrome c and translocates two protons across a membrane. The complex contains a core structure of three catalytic subunits: cytochrome b, the Rieske iron sulfur protein (ISP), and cytochrome c1, which are arranged in an integral membrane-bound dimeric complex; additional subunits are present, and vary among different species. (Gene Ontology, GO_0045275)

Genes (12):
- BCS1L (BCS1 ubiquinol-cytochrome c reductase complex chaperone)
- UQCRHL (ubiquinol-cytochrome c reductase hinge protein like)
- UQCRC2 (ubiquinol-cytochrome c reductase core protein 2)
- UQCRFS1P1 (ubiquinol-cytochrome c reductase, Rieske iron-sulfur polypeptide 1 pseudogene 1)
- UQCR11 (ubiquinol-cytochrome c reductase, complex III subunit XI)
- CYC1 (cytochrome c1)
- UQCRC1 (ubiquinol-cytochrome c reductase core protein 1)
- UQCRQ (ubiquinol-cytochrome c reductase complex III subunit VII)
- UQCR10 (ubiquinol-cytochrome c reductase, complex III subunit X)
- UQCRFS1 (ubiquinol-cytochrome c reductase, Rieske iron-sulfur polypeptide 1)
- UQCRH (ubiquinol-cytochrome c reductase hinge protein)
- UQCRB (ubiquinol-cytochrome c reductase binding protein)

Link: http://amigo.geneontology.org/amigo/term/GO:0045275
